Organism: Drosophila melanogaster
Source: FlyBase phenotype annotations (phenotypic class, or the anatomical structure affected)

Genes whose perturbation gives this phenotype (1):
- grh (grainy head): grh<B37> (somatic clone) PMID:16049114

Further genes annotated to more specific terms (68):
18w, ago, Antp, ap, ben, brat, brm, Brr2, Cap-D2, cas, CCKLR-17D1, CCKLR-17D3, ct, Ctr9, CycE, CycT, dap, Dbx, dimm, E2f1, eya, fru, futsch, gbb, gcm,
glu, Gr43a, Gr64a, hiw, ind, insc, kn, kuz, lbe, lush, Mad, mira, mop, mute, nab, neur, Notum, Nup358, Pc, Pcl, pea, Pka-R1, Poxn, Prp8, Psc,
Rcc1, RNaseZ, robo1, Sce, Scm, Sema2a, seq, sli, sn, spdo, sqz, sti, Surf6, Svip, svp, tin, wit, wor

Phenotype: thoracic neuron
Any neuron (FBbt:00005106) that has its soma located in some thoracic segment (FBbt:00000016).
Identifier: FBbt:00001983
Parent terms: is a neuron; part of embryonic nervous system of thorax; part of nervous system of embryonic/larval thorax
Child terms with annotated genes: lineage NB6-4 primary interneuron (1); prothoracic neuron (3); mesothoracic neuron (7); metathoracic neuron (2); les3 neuron (1); v'es3 neuron (1); leg taste bristle chemosensory neuron (3); mechanosensory neuron of leg chordotonal organ (1); larval thoracic lateral multidendritic neuron (4); larval thoracic NB5-6 primary interneuron (52)
